Gene set: pretectum
Species: Mus musculus (genes given as human orthologs)
Database: Harmonizome dataset Allen Brain Atlas Adult Mouse Brain Tissue Gene Expression Profiles
Set type: tissue
Association: gene-tissue associations by differential expression of gene across tissues
Measurement: gene expression by in situ hybridization

High expression (98):
- FCRL1 (Fc receptor like 1)
- PRC1 (protein regulator of cytokinesis 1)
- NXT2 (nuclear transport factor 2 like export factor 2)
- SPDEF (SAM pointed domain containing ETS transcription factor)
- RANBP6 (RAN binding protein 6)
- PPIE (peptidylprolyl isomerase E)
- PHIP (PHIP subunit of CUL4-Ring ligase complex)
- DDX4 (DEAD-box helicase 4)
- LY6D (lymphocyte antigen 6 family member D)
- TDP1 (tyrosyl-DNA phosphodiesterase 1)
- SREK1 (splicing regulatory glutamic acid and lysine rich protein 1)
- TNF (tumor necrosis factor)
- BTBD16 (BTB domain containing 16)
- FFAR3 (free fatty acid receptor 3)
- RWDD3 (RWD domain containing 3)
- CAVIN4 (caveolae associated protein 4)
- ADRA2B (adrenoceptor alpha 2B)
- KNTC1 (kinetochore associated 1)
- ZNF726 (zinc finger protein 726)
- NUDT13 (nudix hydrolase 13)
- CYP7B1 (cytochrome P450 family 7 subfamily B member 1)
- RFX6 (regulatory factor X6)
- RASL10A (RAS like family 10 member A)
- CDC23 (cell division cycle 23)
- CLVS2 (clavesin 2)
- IL10 (interleukin 10)
- GMNC (geminin coiled-coil domain containing)
- PSD4 (pleckstrin and Sec7 domain containing 4)
- GBP6 (guanylate binding protein family member 6)
- TBC1D22A (TBC1 domain family member 22A)
- PDS5A (PDS5 cohesin associated factor A)
- DSG4 (desmoglein 4)
- DPY19L2 (dpy-19 like 2)
- OTOP3 (otopetrin 3)
- NELL1 (neural EGFL like 1)
- MIB2 (MIB E3 ubiquitin protein ligase 2)
- OR2B11 (olfactory receptor family 2 subfamily B member 11)
- NSF (N-ethylmaleimide sensitive factor, vesicle fusing ATPase)
- HTR4 (5-hydroxytryptamine receptor 4)
- LCT (lactase)
- CRLF1 (cytokine receptor like factor 1)
- TDO2 (tryptophan 2,3-dioxygenase)
- PAX3 (paired box 3)
- LAPTM5 (lysosomal protein transmembrane 5)
- BCL7A (BAF chromatin remodeling complex subunit BCL7A)
- DSP (desmoplakin)
- C1QL2 (complement C1q like 2)
- GTSF1 (gametocyte specific factor 1)
- AGXT2 (alanine--glyoxylate aminotransferase 2)
- ST18 (ST18 C2H2C-type zinc finger transcription factor)
- EHD1 (EH domain containing 1)
- PDE6C (phosphodiesterase 6C)
- GPR151 (G protein-coupled receptor 151)
- MARCHF11 (membrane associated ring-CH-type finger 11)
- SLCO4C1 (solute carrier organic anion transporter family member 4C1)
- REEP2 (receptor accessory protein 2)
- RLN1 (relaxin 1)
- ZNF566 (zinc finger protein 566)
- FXYD3 (FXYD domain containing ion transport regulator 3)
- NSUN7 (NOP2/Sun RNA methyltransferase family member 7)
- LRRTM4 (leucine rich repeat transmembrane neuronal 4)
- DDX41 (DEAD-box helicase 41)
- CERS6 (ceramide synthase 6)
- CIITA (class II major histocompatibility complex transactivator)
- CARMIL1 (capping protein regulator and myosin 1 linker 1)
- STX5 (syntaxin 5)
- ARSJ (arylsulfatase family member J)
- SYS1 (SYS1 golgi trafficking protein)
- BZW1 (basic leucine zipper and W2 domains 1)
- KLF13 (KLF transcription factor 13)
- COLEC10 (collectin subfamily member 10)
- CFAP141 (cilia and flagella associated protein 141)
- SF3A3 (splicing factor 3a subunit 3)
- SAFB2 (scaffold attachment factor B2)
- CRY1 (cryptochrome circadian regulator 1)
- ZBTB6 (zinc finger and BTB domain containing 6)
- NDUFS3 (NADH:ubiquinone oxidoreductase core subunit S3)
- PHEX (phosphate regulating endopeptidase X-linked)
- TRPC6 (transient receptor potential cation channel subfamily C member 6)
- CXCL6 (C-X-C motif chemokine ligand 6)
- SLC4A7 (solute carrier family 4 member 7)
- VWA3B (von Willebrand factor A domain containing 3B)
- ANG (angiogenin)
- EPHA7 (EPH receptor A7)
- PTGER3 (prostaglandin E receptor 3)
- FZD5 (frizzled class receptor 5)
- IL1RAP (interleukin 1 receptor accessory protein)
- CHORDC1 (cysteine and histidine rich domain containing 1)
- SLC66A2 (solute carrier family 66 member 2)
- SP1 (Sp1 transcription factor)
- DCAKD (dephospho-CoA kinase domain containing)
- MAP3K14 (mitogen-activated protein kinase kinase kinase 14)
- KLHL22 (kelch like family member 22)
- TRIM55 (tripartite motif containing 55)
- MCM6 (minichromosome maintenance complex component 6)
- IPPK (inositol-pentakisphosphate 2-kinase)
- BPTF (bromodomain PHD finger transcription factor)
- TNC (tenascin C)

Low expression (107):
ALPK2, ZCCHC4, GCNT1, SLC45A2, FGF6, FOXA3, BPIFA2, IL17F, PEX11G, ART3, CCDC54, TLR8, SLC25A31, TRMT10A, CYTIP, SERPINA5, TFF3, L3HYPDH, EHF, PON3, TNFRSF11B, COX4I2, ANTXRL, EPS8L3, ITIH1,
CDCA2, GOLGA4, SDF2L1, TMEM117, ZNF208, NRAS, RGSL1, TMC2, PKP3, NUAK1, OR11L1, ARHGAP25, AKR1C3, EPB42, NLRP3, BRPF3, ALKBH1, FOXD3, SLC2A10, FKBP11, MYH3, CRYGB, HSD17B14, ZNF518A, CST9L,
TIMD4, IL7, FEZF1, MGMT, NDP, PCDHB14, EPX, SP7, LEO1, HOXA6, TSSK3, CREB3L2, DEPP1, NUF2, PRKAB1, UBA7, FAM76B, NAALAD2, AGRP, MMP3, CENPH, SLC44A3, GRIN3B, ASB2, IL36B,
ZIC4, C1orf74, GSDMA, GNA14, TEX22, CD22, GBA1, RBM44, CNTD1, C10orf90, WDPCP, EXOSC6, GP6, CRLS1, CLIC5, ALDH1L2, CENPN, ABCB4, SP8, NR2F2, LYZL4, CDCA7, P2RX3, MUC13, UNC119B,
DNAJC16, MMP11, IPMK, SLC51A, MCM9, HARS1, ANKRD29
